Organism: Mus musculus
Source: miEAA, miRWalk GO mature

microRNAs (6):
mmu-miR-301b-3p, mmu-miR-362-5p, mmu-miR-34b-5p, mmu-miR-19b-3p, mmu-miR-9-5p, mmu-miR-181a-5p

microRNA set: GO0004028 3 chloroallyl aldehyde dehydrogenase activity
